GO term: ribosomal protein S6 kinase activity
Species: Rattus norvegicus
Database: Gene Ontology annotations
Description: Catalysis of the reaction: ribosomal protein S6 + ATP = ribosomal protein S6 phosphate + ATP.
Identifier: GO:0004711
Parent terms: is a protein serine/threonine kinase activity
Aspect: molecular function
Evidence codes: IBA biological aspect of ancestor; IEA electronic annotation; IMP mutant phenotype; ISO sequence orthology; TAS traceable author statement

Genes annotated directly (5):
- Rps6ka1 (ribosomal protein S6 kinase A1): enables, TAS PMID:12213813; IBA
- Rps6ka2 (ribosomal protein S6 kinase A2): enables, IEA; IBA; ISO
- Rps6ka3 (ribosomal protein S6 kinase A3): enables, IBA
- Rps6kb1 (ribosomal protein S6 kinase B1): enables, IMP PMID:11574531
- Rps6kb2 (ribosomal protein S6 kinase B2): enables, IMP PMID:11574531
